sialic acid:proton symporter activity
Macaca mulatta, Gene Ontology annotations

Enables the transfer of a solute or solutes from one side of a membrane to the other according to the reaction: sialate(out) + H+(out) = sialate(in) + H+(in).

Identifier: GO:0015538
Synonyms: sialic acid:hydrogen symporter activity
Parent terms: is a sialic acid transmembrane transporter activity; is a solute:proton symporter activity
Aspect: molecular function
Evidence codes: IEA electronic annotation

Genes annotated directly (1):
- SLC17A5 (solute carrier family 17 member 5): enables, IEA
